Organism: Mus musculus
Source: ChIP-Atlas target genes
Method: ChIP-seq peaks within 1 kb of the transcription start site, averaged over public experiments; at most 1,000 genes are listed

Genes ranked by mean peak score (32):
Asmt, Crebzf, Oasl1, Sspn, Drg2, Rps29, H1f2, Siral2, Tspoap1, Nme1, Ppif, Pcid2, H1f3, Cul4a, H1f4, Sack1d, Adprs, Birc5, Erlin2, Polg2, Hjurp, A730008H23Rik, Ahctf1, Cenpu, H2bc6,
Hibch, Kctd5, Adnp, Pgk1, Cyren, Usp20, BC005624

Factor: Usp22 (ubiquitin specific peptidase 22)
